# abdominal 6 dorsal adult muscle precursor cell

Organism: Drosophila melanogaster
Source: FlyBase phenotype annotations (phenotypic class, or the anatomical structure affected)

Any abdominal dorsal adult muscle precursor cell (FBbt:00003235) that is part of some abdominal segment 6 (FBbt:00000027).

Genes whose perturbation gives this phenotype (1):
- numb (numb): numb<1> PMID:9428422

Identifier: FBbt:00003241
Synonyms: dorsal adult muscle precursor cluster abdominal 6
Parent terms: is a abdominal dorsal adult muscle precursor cell; part of abdominal segment 6
